Organism: Drosophila melanogaster
Source: Gene Ontology annotations
Aspect: molecular function
Evidence codes: IEA electronic annotation

Genes annotated directly (1):
- NLaz (Neural Lazarillo): enables, IEA

GO term: pigment binding
Binding to a pigment, a general or particular coloring matter in living organisms, e.g. melanin.
Identifier: GO:0031409
Parent terms: is a binding
